Mesenchymal cell, Skin, Metastatic melanoma
Mus musculus, CellMarker 2.0

Cell Ontology: CL:0008019
Papers: Heme catabolism by tumor-associated macrophages controls metastasis formation. Nature immunology 2021 (PMID 33903766)
Tissue: Skin
Condition: Metastatic melanoma

Marker genes (6):
- Twist1 (twist basic helix-loop-helix transcription factor 1): reported as Twist; experiment (PMID 33903766)
- Epcam (epithelial cell adhesion molecule): experiment (PMID 33903766)
- Snai1 (snail family zinc finger 1): reported as Snail; experiment (PMID 33903766)
- Cdh2 (cadherin 2): experiment (PMID 33903766)
- E-cadherin: experiment (PMID 33903766)
- Vim (vimentin): experiment (PMID 33903766)
